Organism: Homo sapiens
Source: Harmonizome dataset TISSUES Text-mining Tissue Protein Expression Evidence Scores
Set type: tissue
Association: protein-tissue associations from automated text-mining of biomedical literature
Measurement: association by text-mining

Genes (18):
- S100A3 (S100 calcium binding protein A3)
- DSG4 (desmoglein 4)
- TIMELESS (timeless circadian regulator)
- RRM1 (ribonucleotide reductase catalytic subunit M1)
- SHMT1 (serine hydroxymethyltransferase 1)
- CDIPT (CDP-diacylglycerol--inositol 3-phosphatidyltransferase)
- SFTPB (surfactant protein B)
- MDK (midkine)
- HAND1 (heart and neural crest derivatives expressed 1)
- SERPINB6 (serpin family B member 6)
- TUBA1A (tubulin alpha 1a)
- SDF4 (stromal cell derived factor 4)
- RGMB (repulsive guidance molecule BMP co-receptor b)
- TMEM132D (transmembrane protein 132D)
- TYR (tyrosinase)
- ACTB (actin beta)
- ACTG1 (actin gamma 1)
- ACP3 (acid phosphatase 3)

Gene set: endocuticle
The inner layer of the procuticle in certain crustaceans and arthropods, which is almost entirely composed of protein and chitin. (BRENDA Tissue and Enzyme Source Ontology, BTO_0001603)
